NFKB2
Homo sapiens, Harmonizome dataset Pathway Commons Protein-Protein Interactions

nuclear factor of kappa light polypeptide gene enhancer in B-cells 2 (p49/p100). This gene encodes a subunit of the transcription factor complex nuclear factor-kappa-B (NFkB). The NFkB complex is expressed in numerous cell types and functions as a central activator of genes involved in inflammation and immune function. The protein encoded by this gene can function as both a transcriptional activator or repressor depending on its dimerization partner. The p100 full-length protein is co-translationally processed into a p52 active form. Chromosomal rearrangements and translocations of this locus have been observed in B cell lymphomas, some of which may result in the formation of fusion proteins. There is a pseudogene for this gene on chromosome 18. Alternative splicing results in multiple transcript variants. [provided by RefSeq, Dec 2013] (NCBI Entrez Gene Database, 4791)

Link: http://www.ncbi.nlm.nih.gov/gene/4791
Set type: interacting protein
Association: protein-protein associations from low-throughput or high-throughput protein-protein interaction data
Measurement: association by data aggregation

Genes (650):
ABCF1, ABCF3, ACTB, ACTL6A, ACTR1A, ACTR2, ADNP, AFG2A, AGER, AHNAK, AIFM1, AKAP8, ANAPC1, ANAPC2, ANAPC7, ANKHD1, ANKRD28, ANLN, ANXA11, ANXA7, AP1B1, APP, ARCN1, ARFIP1, ARGLU1,
ARHGEF1, ARHGEF2, ARID1A, AURKB, BAZ1A, BCAS2, BCL3, BCLAF1, BID, BIRC2, BRD2, BRD4, BRD7, BRD8, BTAF1, BTRC, BUB1, BUB1B, BUB3, BZW1, CAD, CALM1, CAPG, CAPZA1, CARD10,
CCNB1, CCT2, CCT3, CCT4, CCT5, CCT6A, CCT7, CCT8, CDC16, CDC20, CDC23, CDC27, CDC5L, CDC73, CDK9, CDKN2AIP, CHD1L, CHD8, CHEK1, CHERP, CHUK, CKAP5, CLASP1, CLINT1, CLTC,
CNOT1, CNOT10, CNOT12, CNOT3, COMMD1, COMMD10, COMMD2, COPA, COPB1, COPB2, COPG1, COPG2, COPS5, CPSF2, CPSF3, CPSF7, CREBBP, CSE1L, CSTF3, CTNNA1, CTNND1, CUL1, CWC15, DAP3, DCAF7,
DCTN2, DDB1, DDX17, DDX19A, DDX19B, DDX21, DDX39A, DDX39B, DDX3X, DDX41, DDX42, DDX47, DDX5, DDX6, DEPDC7, DHX9, DIAPH1, DIDO1, DMAP1, DNAJA1, DNAJA3, DNM1L, DNM2, DOCK5, DOCK8,
DPF2, DRG1, DSP, DTYMK, DYNC1H1, DYNC1LI1, DYNC1LI2, ECT2, EDC4, EEF1A1, EEF1A2, EFTUD2, EHD1, EHD4, EHMT1, EIF2B4, EIF2D, EIF2S3, EIF3B, EIF3G, EIF3I, EIF4A1, EIF4A2, EIF4A3, EIF4G2,
EIF5B, ELAVL1, ELF2, ELP1, ENAH, EPB41L3, EPPK1, EPRS1, EPS8, EPS8L2, ERAL1, ERCC1, ERCC6L, ETF1, ETV6, EWSR1, EXOC2, EXOC4, EXOC5, EXOC7, EXOSC10, FAF1, FANCD2, FANCI, FASN,
FBXW11, FBXW7, FEN1, FERMT1, FHOD1, FUS, GAPDH, GATAD2A, GCN1, GEMIN4, GEMIN6, GLG1, GMPS, GNAS, GNB3, GOLGB1, GPS2, GSDME, GSK3B, GTF2I, GTF3C1, GTF3C2, GTF3C5, GTPBP1, GULP1,
H2BC3, HADHA, HADHB, HAUS7, HBS1L, HDAC1, HDAC2, HDAC4, HDAC5, HDLBP, HELLS, HIC2, HIP1R, HIRA, HLTF, HMGB1, HNRNPA2B1, HNRNPC, HNRNPF, HNRNPH1, HNRNPK, HNRNPM, HNRNPU, HSP90AA1, HSP90AB1,
HSP90B1, HSPA12A, HSPA1L, HSPA5, HSPA6, HSPA8, HSPA9, HSPB1, HSPD1, HUWE1, IARS1, IKBKB, IKBKE, IKBKG, IL12A, IL12B, IL12RB1, IL12RB2, IL18, IL1A, IL1B, ILF2, INTS1, INTS3, INTS6,
INTS8, IPO5, IPO7, IPO9, IQGAP1, IQGAP2, ITPK1, JAK2, KANSL1, KDM1A, KHDRBS1, KIF11, KIF21A, KIF2C, KIF4A, KNL1, KPNA2, KPNA3, KPNB1, LAS1L, LENG9, LIMS1, LMNA, LMO7, LRPPRC,
LRRC1, LRRC40, LRWD1, LTBR, MACF1, MAD1L1, MAGEE2, MAP2K4, MAP2K7, MAP3K14, MAP3K8, MAP7, MARK2, MARS1, MATR3, MCC, MDN1, MED12, MED12L, MED16, MED4, MELK, MEN1, MPP2, MRE11,
MSH2, MSH6, MTA2, MTA3, MTIF2, MTREX, MVP, MYBBP1A, MYD88, MYH9, MYO15B, NACC1, NAT10, NBN, NCAPD2, NCAPH, NCOR1, NDC80, NEDD8, NELFB, NF1, NFKB1, NFKBIA, NFKBIB, NFKBIE,
NFKBIZ, NIBAN2, NIPBL, NKRF, NONO, NPM1, NR3C1, NR5A1, NRG1, NSF, NSUN5, NUCLEOLIN, NUDC, NUDT21, NUF2, NUP107, NUP155, NUP93, ORC2, ORC3, OTUB1, OXSR1, PABPC1, PAK4, PARP1,
PARVA, PARVB, PCBP1, PCBP2, PCNT, PDCD2, PDLIM7, PELO, PFKM, PFKP, PHGDH, PICALM, PKN2, PLEC, PLK1, PLRG1, PNN, POLD1, POLR1A, POLR1B, POLR1C, POLR1D, POLR1E, POLR1G, POLR2H,
POLR2L, POLR3D, POLR3E, POLRMT, PPFIA1, PPM1D, PPP1CA, PPP2R1A, PPP6C, PPP6R1, PPP6R2, PRCC, PRKDC, PRP4K, PRPF19, PRPF3, PRPF6, PRPF8, PSMC1, PSMC2, PSMC3, PSMC4, PSMC5, PSMC6, PSMD1,
PSMD11, PSMD12, PSMD13, PSMD2, PSMD3, PSTPIP2, PTBP1, PTBP2, PTBP3, PUM1, RACGAP1, RAD18, RAD50, RALY, RANBP2, RANGAP1, RARS1, RASAL2, RAVER1, RBBP4, RBBP5, RBBP7, RBM17, RBM39, RBM4,
RBM45, RBM7, RBMX, RCOR1, REL, RELA, RELB, RFC2, RFC3, RFC4, RFC5, RFX1, RFX5, RIF1, RNF130, RNF17, RNF31, RNF32-DT, ROCK2, RPL11, RPL13, RPL18, RPL22, RPL24, RPL30,
RPL31, RPL6, RPL7, RPL7A, RPLP0, RPLP0P6, RPLP2, RPS10, RPS11, RPS13, RPS14, RPS15A, RPS16, RPS18, RPS19, RPS24, RPS27, RPS3, RPS3A, RPS4X, RPS5, RPS6KA4, RPS6KB2, RPS8, RTCB,
RUVBL1, RUVBL2, RXRB, S100A12, S100B, SAA1, SART1, SCAF8, SCRIB, SCYL2, SEC16A, SEC23A, SEC24C, SEH1L, SENP3, SEPTIN9, SETX, SF3A1, SF3A2, SF3A3, SF3B1, SF3B2, SF3B3, SFI1, SFPQ,
SHC1, SHROOM3, SIN3A, SKP1, SMARCA5, SMARCAD1, SMARCB1, SMARCC1, SMARCC2, SMARCD1, SMARCE1, SMC1A, SMC2, SMC3, SMC4, SMCHD1, SMN2, SNAPC4, SNRNP200, SNRNP40, SNRNP70, SNRPA, SNRPA1, SNRPD1, SNRPD3,
SNRPE, SNW1, SNX12, SNX2, SP1, SPAG9, SPEN, SPTAN1, SPTBN1, SREK1, SRP54, SRP68, SRP72, SRRM1, SRSF1, SRSF4, SRSF7, SSUH2, STAB1, STAG2, STAT3, STK24, SUGT1, SUMO1, SUMO2,
SUPT16H, SYMPK, TAF15, TAF5L, TANC2, TANK, TARDBP, TBK1, TBL1XR1, TCP1, THAP1, THRAP3, TIAL1, TIMM50, TLN1, TLN2, TMOD3, TMPO, TNFAIP2, TNFAIP3, TNIP1, TNIP2, TNPO1, TPR, TPX2,
TRAF1, TRAF2, TRAF3, TRAP1, TRIM21, TRIM28, TRIP13, TRMT1L, TRRAP, TRUB1, TSC22D3, TSG101, TUBA1A, TUBA1C, TUBA3C, TUBA4A, TUBB, TUBB4A, TUBB4B, TUBB6, TUBG1, TUBGCP2, TUBGCP3, TUBGCP4, TWF1,
TYK2, U2AF1, U2AF2, U2SURP, UBA1, UBA5, UBA52, UBB, UBC, UBD, UBE2M, UBE2N, UBE2S, UBL4A, UBN1, UBR4, UBR5, UCHL5, UMPS, UNC45A, UPF1, UPF2, USO1, USP10, USP15,
USP2, USP24, USP39, USP7, USP9X, VCP, VIM, VPS33A, VPS33B, VPS36, VPS51, WDR1, WDR18, WDR33, WDR82, WRNIP1, XPO5, XRCC5, XRN2, YEATS4, YLPM1, YWHAE, ZBTB7C, ZC3HC1, ZNF638
